ANKRD13A (Homo sapiens): relations recorded in curated interaction databases

ANKRD13A interacts with ADGRE5 (BioGRID) [PMID 33961781]; ARHGDIA (IntAct/BioGRID) [PMID 27173435]; ARHGEF4 (BioGRID) [PMID 33961781]; ARRDC1 (IntAct/BioGRID) [PMID 26186194, 28514442]; ASB7 (IntAct/BioGRID) [PMID 28514442, 33961781]; B3GNT8 (BioGRID) [PMID 33961781]; C22orf42 (BioGRID) [PMID 33961781]; CASP8 (BioGRID) [PMID 34839354]; CAV1 (BioGRID) [PMID 26797118]; CCR6 (BioGRID) [PMID 33961781]; CFTR (IntAct/BioGRID) [PMID 26618866]; CSNK1G3 (IntAct/BioGRID) [PMID 28514442, 33961781]; CTDSP1 (BioGRID) [PMID 33961781]; CTDSP2 (IntAct/BioGRID) [PMID 26186194, 28514442, 33961781]; CXCR4 (BioGRID) [PMID 33961781]; CYSTM1 (BioGRID) [PMID 33961781]; DCK (BioGRID) [PMID 33961781]; DESI2 (BioGRID) [PMID 33961781]; DIO3 (BioGRID) [PMID 33961781]; DLK1 (BioGRID) [PMID 33961781]; DNAJB3 (BioGRID) [PMID 33961781]; DUSP23 (BioGRID) [PMID 28675297]; EDNRA (BioGRID) [PMID 33961781]; EGFR (BioGRID) [PMID 22298428, 23956138, 31985874]; ELAVL1 (BioGRID) [PMID 19322201].
ANKRD13A interacts with ENTREP1 (IntAct/BioGRID) [PMID 26186194, 28514442, 33961781]; ENTREP3 (IntAct/BioGRID) [PMID 26186194, 28514442, 33961781]; EPHA5 (IntAct/BioGRID) [PMID 35384245]; ERGIC3 (IntAct/BioGRID) [PMID 26186194, 28514442]; EXPH5 (BioGRID) [PMID 33961781]; FADD (BioGRID) [PMID 34839354]; FAM153A (BioGRID) [PMID 33961781]; FAM153B (IntAct/BioGRID) [PMID 28514442]; FAM153CP (BioGRID) [PMID 33961781]; FBXO25 (BioGRID) [PMID 23940030]; FFAR1 (BioGRID) [PMID 33961781]; FKBP11 (BioGRID) [PMID 33961781]; GRB2 (BioGRID) [PMID 31985874]; HAUS1 (BioGRID) [PMID 33961781]; HAUS3 (BioGRID) [PMID 33961781]; HAUS4 (BioGRID) [PMID 33961781]; HAUS6 (BioGRID) [PMID 33961781]; HAUS8 (BioGRID) [PMID 33961781]; HLA-DPB1 (BioGRID) [PMID 33961781]; HSPA1A (BioGRID) [PMID 32687490]; HSPA1B (BioGRID) [PMID 32687490]; HSPA7 (BioGRID) [PMID 32687490]; ITCH (BioGRID) [PMID 31985874]; IZUMO1 (IntAct/BioGRID) [PMID 28514442, 33961781]; KCNIP2 (IntAct/BioGRID) [PMID 26186194, 28514442, 33961781].
ANKRD13A interacts with KCNIP4 (BioGRID) [PMID 33961781]; KCNMB2 (BioGRID) [PMID 33961781]; LAPTM5 (BIND/IntAct/BioGRID/HPRD) [PMID 15231748]; LDLRAD4 (IntAct/BioGRID) [PMID 26186194, 28514442, 33961781]; LMBR1L (BioGRID) [PMID 31073040]; LRRC3B (BioGRID) [PMID 33961781]; LRRCC1 (BioGRID) [PMID 33961781]; MARCHF7 (BioGRID) [PMID 33961781]; MFHAS1 (IntAct/BioGRID) [PMID 29513927]; MLF1 (BioGRID) [PMID 33961781]; MS4A10 (BioGRID) [PMID 33961781]; MTR (BioGRID) [PMID 33961781]; NCR1 (BioGRID) [PMID 33961781]; NTRK1 (BioGRID) [PMID 25921289]; OBI1 (BioGRID) [PMID 33961781]; P2RY6 (IntAct/BioGRID) [PMID 30833792]; PDRG1 (BioGRID) [PMID 33961781]; PGAP3 (BioGRID) [PMID 33961781]; PI4K2A (BioGRID) [PMID 33961781]; PPIP5K1 (BioGRID) [PMID 33961781]; PRKN (BioGRID) [PMID 35256949]; PRNP (BioGRID) [PMID 36543142]; PRRG4 (BioGRID) [PMID 33961781]; PSMD4 (BioGRID) [PMID 26344197]; PTPRO (BioGRID) [PMID 28675297].
ANKRD13A interacts with QDPR (BioGRID) [PMID 25416956, 32296183]; RALA (BioGRID) [PMID 33961781]; RALB (IntAct/BioGRID) [PMID 28514442, 33961781]; RHOA (IntAct) [PMID 34591642]; RHOB (BioGRID) [PMID 35271311]; RIGI (BioGRID) [PMID 32513696]; RIPK1 (BioGRID) [PMID 34839354]; RNF11 (BIND/IntAct/BioGRID) [PMID 15231748, 31985874]; RNF43 (BioGRID) [PMID 35676246]; RP2 (BioGRID) [PMID 33961781]; RPS27A (BioGRID) [PMID 35271311]; SCAMP2 (BioGRID) [PMID 33961781]; SHISAL1 (BioGRID) [PMID 33961781]; SLAMF1 (BioGRID) [PMID 26186194]; SLC10A1 (BioGRID) [PMID 33961781]; SLC15A3 (IntAct/BioGRID) [PMID 30833792]; SLC2A8 (BioGRID) [PMID 33961781]; SLC39A4 (BioGRID) [PMID 33961781]; SMAD5 (BIND/IntAct/BioGRID) [PMID 15231748]; SMURF1 (BioGRID) [PMID 20804422]; STMN2 (BioGRID) [PMID 33961781]; STMN4 (BioGRID) [PMID 33961781]; STOM (IntAct/BioGRID) [PMID 27173435]; TCP11L1 (BioGRID) [PMID 33961781]; TMEM171 (BioGRID) [PMID 33961781].
ANKRD13A interacts with TMEM31 (BioGRID) [PMID 33961781]; TMEM51 (BioGRID) [PMID 26186194]; TNFAIP3 (BioGRID) [PMID 34839354]; TOLLIP (IntAct/BioGRID) [PMID 21903422]; TRIM10 (BioGRID) [PMID 33961781]; TRIM67 (BioGRID) [PMID 36215168]; TSPAN17 (BioGRID) [PMID 33961781]; TSPAN33 (BioGRID) [PMID 33961781]; TSPAN5 (BioGRID) [PMID 33961781]; TXNDC8 (BioGRID) [PMID 33961781]; UBA1 (IntAct) [PMID 25260751]; UBC (BioGRID) [PMID 16196087, 22298428, 28190767, 31699778]; UBE2N (IntAct) [PMID 25260751]; UBE2V1 (IntAct) [PMID 25260751]; UBTD1 (BioGRID) [PMID 33961781]; UNC93B1 (IntAct/BioGRID) [PMID 30833792]; VCP (BioGRID) [PMID 26797118]; VPS35 (IntAct) [PMID 24980502]; WBP1 (BioGRID) [PMID 26186194]; WBP2 (BioGRID) [PMID 27578003]; WDR59 (BioGRID) [PMID 33961781]; XPO1 (BioGRID) [PMID 26673895]; ZDHHC11 (IntAct/BioGRID) [PMID 28514442, 33961781]; ZNRF1 (BioGRID) [PMID 33961781]; ZRANB1 (BioGRID) [PMID 33853758].